Organism: Homo sapiens
Source: TISSUES (Jensen lab), knowledge channel; confidence from 1 to 5
Aspect: BrendaTissueOBO

Genes annotated directly: confidence 4, UniProtKB-RC (9):
TPM2 MAP3K10 CDC40 NOX1 TRAPPC11 NFIB MAP3K9 CLDN2 FCGBP

Term: colonic epithelium
Identifier: BTO:0001709
Parent terms: is a intestinal epithelium; part of colon
